GO term: DNA topoisomerase activity
Species: Sus scrofa
Database: Gene Ontology annotations
Description: Catalysis of the transient cleavage and passage of individual DNA strands or double helices through one another, resulting a topological transformation in double-stranded DNA.
Identifier: GO:0003916
Parent terms: is a nucleic acid conformation isomerase activity; is a catalytic activity, acting on DNA
Child terms with annotated genes: DNA topoisomerase type I (single strand cut, ATP-independent) activity (5); DNA topoisomerase type II (double strand cut, ATP-hydrolyzing) activity (3)
Aspect: molecular function
Evidence codes: IEA electronic annotation

Genes annotated directly (2):
- TOP3A (DNA topoisomerase III alpha): enables, IEA
- TOP3B (DNA topoisomerase III beta): enables, IEA

Further genes annotated to more specific terms (6):
- TOP2A (DNA topoisomerase II alpha)
- TOP1MT (DNA topoisomerase I mitochondrial)
- SPO11 (SPO11 initiator of meiotic double strand breaks)
- TOP2B (DNA topoisomerase II beta)
- A0A8W4F7R9
- TOP1 (DNA topoisomerase I)
